# TT

Organism: Homo sapiens
Source: Enrichr library DepMap WG CRISPR Screens Sanger CellLines 2019
Set type: genes whose CRISPR knockout reduces the fitness of a cancer cell line
Resource: https://depmap.org/

Genes (113):
- ALG13 (ALG13 UDP-N-acetylglucosaminyltransferase subunit)
- ALG5 (ALG5 dolichyl-phosphate beta-glucosyltransferase)
- ANKMY2 (ankyrin repeat and MYND domain containing 2)
- ARL1 (ARF like GTPase 1)
- ATP5MJ (ATP synthase membrane subunit j)
- BARD1 (BRCA1 associated RING domain 1)
- BCS1L (BCS1 ubiquinol-cytochrome c reductase complex chaperone)
- BIVM (basic, immunoglobulin-like variable motif containing)
- BNIP3 (BCL2 interacting protein 3)
- CAB39 (calcium binding protein 39)
- CACNG2 (calcium voltage-gated channel auxiliary subunit gamma 2)
- CDIPT (CDP-diacylglycerol--inositol 3-phosphatidyltransferase)
- CETN2 (centrin 2)
- CFAP47 (cilia and flagella associated protein 47)
- COX19 (cytochrome c oxidase assembly factor COX19)
- CYP3A43 (cytochrome P450 family 3 subfamily A member 43)
- DAP (death associated protein)
- DNAJB11 (DnaJ heat shock protein family (Hsp40) member B11)
- DNAJC11 (DnaJ heat shock protein family (Hsp40) member C11)
- EFNB2 (ephrin B2)
- ELMOD1 (ELMO domain containing 1)
- ELP2 (elongator acetyltransferase complex subunit 2)
- ERLN (endoregulin)
- ERVV-2 (endogenous retrovirus group V member 2, envelope)
- EYS (EGF-like photoreceptor maintenance factor)
- FAM133B (family with sequence similarity 133 member B)
- HIKESHI (heat shock protein nuclear import factor hikeshi)
- HMGN1 (high mobility group nucleosome binding domain 1)
- HYAL4 (hyaluronidase 4)
- ICE2 (interactor of little elongation complex ELL subunit 2)
- IFNA21 (interferon alpha 21)
- IFNA4 (interferon alpha 4)
- IFNA5 (interferon alpha 5)
- ISYNA1 (inositol-3-phosphate synthase 1)
- KERA (keratocan)
- KIAA1143 (KIAA1143)
- KRTAP5-7 (keratin associated protein 5-7)
- LLPH (LLP homolog, long-term synaptic facilitation factor)
- LRRC37A3 (leucine rich repeat containing 37 member A3)
- LUC7L2 (LUC7 like 2, pre-mRNA splicing factor)
- MAP1LC3B (microtubule associated protein 1 light chain 3 beta)
- MAP2K4 (mitogen-activated protein kinase kinase 4)
- MBD3L3 (methyl-CpG binding domain protein 3 like 3)
- MCL1 (MCL1 apoptosis regulator, BCL2 family member)
- MCTS1 (MCTS1 re-initiation and release factor)
- MORN2 (MORN repeat containing 2)
- MRE11 (MRE11 double strand break repair nuclease)
- MRPL37 (mitochondrial ribosomal protein L37)
- MRPS5 (mitochondrial ribosomal protein S5)
- MYL12A (myosin light chain 12A)
- NAE1 (NEDD8 activating enzyme E1 subunit 1)
- NANP (N-acetylneuraminic acid phosphatase)
- NCKAP1 (NCK associated protein 1)
- NCOR1 (nuclear receptor corepressor 1)
- NDUFS2 (NADH:ubiquinone oxidoreductase core subunit S2)
- NEK5 (NIMA related kinase 5)
- NSFL1C (NSFL1 cofactor)
- PAPOLA (poly(A) polymerase alpha)
- PDAP1 (PDGFA associated protein 1)
- PELO (pelota mRNA surveillance and ribosome rescue factor)
- PFDN4 (prefoldin subunit 4)
- PHGR1 (proline, histidine and glycine rich 1)
- POC1B-GALNT4 (POC1B-GALNT4 readthrough)
- PPP1R15B (protein phosphatase 1 regulatory subunit 15B)
- PPP2CA (protein phosphatase 2 catalytic subunit alpha)
- PPP2R2A (protein phosphatase 2 regulatory subunit Balpha)
- PPP3CB (protein phosphatase 3 catalytic subunit beta)
- PRAMEF2 (PRAME family member 2)
- PRKAG2 (protein kinase AMP-activated non-catalytic subunit gamma 2)
- PRR14L (proline rich 14 like)
- PSMC5 (proteasome 26S subunit, ATPase 5)
- RCOR1 (REST corepressor 1)
- RFC1 (replication factor C subunit 1)
- RGPD1 (RANBP2 like and GRIP domain containing 1)
- RGS13 (regulator of G protein signaling 13)
- RIIAD1 (regulatory subunit of type II PKA R-subunit domain containing 1)
- RNF24 (ring finger protein 24)
- RPS4Y2 (ribosomal protein S4 Y-linked 2)
- SCAP (SREBF chaperone)
- SEC14L2 (SEC14 like lipid binding 2)
- SEC63 (SEC63 protein translocation regulator)
- SELENOK (selenoprotein K)
- SKAP2 (src kinase associated phosphoprotein 2)
- SLC25A40 (solute carrier family 25 member 40)
- SLC33A1 (solute carrier family 33 member 1)
- SLC4A7 (solute carrier family 4 member 7)
- SLITRK2 (SLIT and NTRK like family member 2)
- SNAP23 (synaptosome associated protein 23)
- SOX2 (SRY-box transcription factor 2)
- SPANXN4 (SPANX family member N4)
- SSX5 (SSX family member 5)
- STX4 (syntaxin 4)
- STXBP3 (syntaxin binding protein 3)
- SUGT1 (SGT1 assembly cochaperone of MIS12 kinetochore complex)
- TACC3 (transforming acidic coiled-coil containing protein 3)
- TFB2M (transcription factor B2, mitochondrial)
- TIMM17A (translocase of inner mitochondrial membrane 17A)
- TIMM23 (translocase of inner mitochondrial membrane 23)
- TSLIG3B (tRNA splicing ligase complex subunit 3B)
- TTC19 (tetratricopeptide repeat domain 19)
- TYK2 (tyrosine kinase 2)
- TYMS (thymidylate synthetase)
- UBE2H (ubiquitin conjugating enzyme E2 H)
- UGT1A5 (UDP glucuronosyltransferase family 1 member A5)
- UGT2B15 (UDP glucuronosyltransferase family 2 member B15)
- UQCRQ (ubiquinol-cytochrome c reductase complex III subunit VII)
- USP46 (ubiquitin specific peptidase 46)
- VGLL3 (vestigial like family member 3)
- VPS50 (VPS50 subunit of EARP/GARPII complex)
- ZBTB41 (zinc finger and BTB domain containing 41)
- ZNF267 (zinc finger protein 267)
- ZNF705G (zinc finger protein 705G)
- ZNF98 (zinc finger protein 98)
